# gga-miR-6642-5p

Organism: Gallus gallus
Source: miRDB v6.0
Method: targets predicted by MirTarget, scored from 50 to 100; a score above 80 is most likely real

Predicted targets, score 80 to 90 (4):
ARHGEF6, TWSG1, PTPN22, WDYHV1

Transcript models since retired from RefSeq, score 80 or more (6):
XM_003641409 XM_003641410 XM_004941932 XM_004941933 XM_015278667 XM_015297859
